Organism: Xenopus tropicalis
Source: Gene Ontology annotations
Aspect: biological process
Evidence codes: IBA biological aspect of ancestor; ISS sequence or structural similarity

Genes annotated directly (1):
- ubiad1 (UbiA prenyltransferase domain containing 1): acts upstream of or within, ISS | involved in, IBA

GO term: vitamin K biosynthetic process
The chemical reactions and pathways resulting in the formation of any of the forms of vitamin K, quinone-derived vitamins which are involved in the synthesis of blood-clotting factors in mammals.
Identifier: GO:0042371
Synonyms: vitamin K anabolism; vitamin K biosynthesis; vitamin K formation; vitamin K synthesis
Parent terms: is a ketone biosynthetic process; is a fat-soluble vitamin biosynthetic process; is a vitamin K metabolic process
